# inosine biosynthetic process

Organism: Arabidopsis thaliana
Source: Gene Ontology annotations
Aspect: biological process
Evidence codes: IBA biological aspect of ancestor

The chemical reactions and pathways resulting in the formation of inosine, hypoxanthine riboside, a nucleoside found free but not in combination in nucleic acids except in the anticodons of some tRNAs.

Genes annotated directly (1):
- AT4G04880 (adenosine/AMP deaminase family protein): involved in, IBA

Identifier: GO:0046103
Synonyms: inosine anabolism; inosine biosynthesis; inosine formation; inosine synthesis
Parent terms: is a inosine metabolic process; is a purine ribonucleoside biosynthetic process
